Organism: Danio rerio
Source: Alliance of Genome Resources disease annotations
Further genes annotated only to more specific terms: 346
Evidence codes: IEA electronic annotation

Associated genes (12):
- tnfb (tumor necrosis factor b (TNF superfamily, member 2)): implicated via orthology, IEA based on Tnf (Mmu)
- lrp5 (low density lipoprotein receptor-related protein 5): marker via orthology, IEA based on LRP5 (Hsa)
- mmp9 (matrix metallopeptidase 9): marker via orthology, IEA based on MMP9 (Hsa)
- ndr1 (nodal-related 1): implicated via orthology, IEA based on NODAL (Hsa)
- htr2b (5-hydroxytryptamine receptor 2B): implicated via orthology, IEA based on Htr2b (Rno)
- col1a2 (collagen, type I, alpha 2): implicated via orthology, IEA based on COL1A2 (Hsa)
- galnt1 (UDP-N-acetyl-alpha-D-galactosamine:polypeptide N-acetylgalactosaminyltransferase 1): implicated via orthology, IEA based on Galnt1 (Mmu)
- ace (angiotensin I converting enzyme (peptidyl-dipeptidase A) 1): implicated via orthology, IEA based on ACE (Hsa)
- spaw (southpaw): implicated via orthology, IEA based on NODAL (Hsa)
- mmp2 (matrix metallopeptidase 2): marker via orthology, IEA based on MMP2 (Hsa)
- tnfa (tumor necrosis factor a (TNF superfamily, member 2)): implicated via orthology, IEA based on Tnf (Mmu)
- ndr2 (nodal-related 2): implicated via orthology, IEA based on NODAL (Hsa)

Disease: heart valve disease
A heart disease involving one or more of the four valves of the heart (the aortic and mitral valves on the left and the pulmonary and tricuspid valves on the right).
Identifier: DOID:4079
Synonyms: heart valve diseases; Valvular Heart Disease; Valvular Heart Diseases
Parent terms: is a heart disease
Child terms with annotated genes: tricuspid valve disease (4); rheumatic heart disease (38); pulmonary valve disease (44); mitral valve disease (25); aortic valve disease (252); Heart Valve Prolapse (21); Cardiac Valvular Dysplasia (6)
